thymocyte migration
Danio rerio, Gene Ontology annotations

The movement of a thymocyte through distinct intrathymic niches (e.g. medulla, cortex), where it receives a unique set of developmental cues required for T-cell development.

Identifier: GO:0072679
Synonyms: thymic lymphocyte migration
Parent terms: is a T cell migration
Aspect: biological process
Evidence codes: IMP mutant phenotype

Genes annotated directly (1):
- ccl25a (C-C motif chemokine ligand 25a): acts upstream of or within, IMP PMID:22842207
